response to misfolded protein
Homo sapiens, Harmonizome dataset GO Biological Process Annotations 2023

Any process that results in a change in state or activity of a cell or an organism (in terms of movement, secretion, enzyme production, gene expression, etc.) as a result of a misfolded protein stimulus. (Gene Ontology, GO_0051788)

Link: http://amigo.geneontology.org/amigo/term/GO_0051788
Set type: biological process
Association: gene-biological process associations from curated gene annotations
Measurement: association by literature curation

Genes (9):
STUB1, DNAJC18, UBE2W, CLU, F12, ATXN3, DNAJB12, DNAJB14, HDAC6
